# vulval cell fate specification (GO:0072327)

Organism: Caenorhabditis elegans
Source: WormEnrichr library GO Biological Process GeneRIF Predicted zscore
Set type: genes predicted for the term from their co-expression with genes already linked to it

Genes (200):
aat-3, aex-3, afd-1, agr-1, ajm-1, alg-1, apa-2, arrd-4, asd-2, atf-2, atf-6, atgp-1, attf-4, B0198.3, B0353.1, bam-2, bug-1, C05E11.3, C06B8.7, C09F5.1, C11E4.6, C29H12.6, C35E7.4, C44H9.7, cam-1,
cbp-1, cdh-3, cdh-9, ceh-20, ceh-34, ceh-58, ceh-6, chd-7, chts-1, clc-6, clc-8, clec-78, cls-3, coh-1, col-121, crb-1, daf-1, daf-19, daf-3, ddr-1, ddr-2, dep-1, dex-1, dgn-1, dip-2,
dlg-1, dpy-21, dsh-1, dyf-7, dys-1, ebax-1, efn-2, egl-27, egl-30, egl-46, ephx-1, eri-12, exc-7, F07C6.4, F10G8.8, F11D5.1, F13E9.11, F14B4.1, F25F8.1, F26F12.3, F33G12.6, F46H5.4, F47G4.4, F53B3.5, F57A8.1,
fln-2, fmi-1, fmil-1, frm-2, frm-3, frm-7, ftt-2, gap-2, gogo-1, grdn-1, hbl-1, hlb-1, hmr-1, hpk-1, hst-3.2, ifa-3, jac-1, jmjd-3.1, K01A2.3, K09F5.6, kal-1, lad-2, ldb-1, let-526, lgl-1,
lin-17, lin-59, lrch-1, lron-11, M02E1.1, mab-20, madd-2, magi-1, mapk-15, mbk-2, mec-8, mig-10, mig-38, miz-1, myrf-2, nab-1, ncam-1, ncx-3, nhl-3, nlr-1, nsy-4, osg-1, pac-1, pha-4, plx-2,
prkl-1, pros-1, ptp-1, ptp-3, ptr-25, R03H10.2, R04E5.8, rga-2, rgs-1, rhgf-2, rig-1, rpm-1, rrc-1, rsf-1, sax-3, scd-1, scpl-3, sdn-1, set-16, set-19, set-20, shn-1, slo-1, sma-9, smp-1,
snf-1, snx-27, sor-1, spc-1, sup-12, sup-26, sup-37, syd-1, syd-2, syd-9, syg-1, syg-2, T01D3.3, T04F8.9, T14B1.1, T19C4.1, T28D6.4, tag-278, ten-1, tlp-1, toca-1, toe-4, tol-1, tsp-17, ttbk-7,
ttx-1, ttyh-1, twf-2, unc-115, unc-44, unc-53, unc-6, unc-70, unc-73, vab-1, vab-15, vab-3, vav-1, W03G11.4, W06H8.6, Y43F8C.3, Y64G10A.7, Y67D8C.9, Y97E10AR.1, zag-1, zfh-2, zfp-1, ZK287.1, zoo-1, ztf-6
